# CBC41 (NAT10)

Organism: Homo sapiens
Source: Harmonizome dataset NURSA Protein Complexes
Set type: protein complex
Association: protein-protein complex associations by identification of protein in complex recovered using IP-MS
Measurement: protein complex by immuno-precipitation followed by mass spectrometry

Genes (232):
TUBA3E, CSNK1A1, KIF18A, FIP1L1, NDRG1, SNRPN, H1-10, GTF3C2, NOLC1, PRC1, SNAP23, DHX37, SPDYE1, CEP170, DDX5, RPLP2, ZNF615, U2AF1, KMT5A, GTF2I, HSPA4, HSPA1B, BOD1L1, TJP1, SPACA7,
RBBP5, UBR5, EWSR1, HIP1R, WDR37, DDX17, PRMT5, TOP2B, KIFC3, RPL13, HSP90AB1, DHX15, HSPA2, RPLP0, TRIM28, OSBP2, PRPF6, RPS8, TAF10, SRP14, FLNA, PACS1, MAP4, PUF60, MRE11,
SYNCRIP, FUS, PIKFYVE, TPR, YWHAB, NONO, DCD, EP400, DENND4C, HSPA5, RPL7A, RBM15, ZBTB1, JUP, NAT10, YBX1, TARDBP, TACC3, PBRM1, OSBP, TP53BP1, CDC5L, MEF2A, SFPQ, C4B,
TPX2, RPL31, TUBA1B, SPTBN1, EPRS1, RACGAP1, HSPA9, RPL10A, NUMA1, PCMTD1, CFAP410, LUC7L3, KIF2A, RPS2, EXOSC10, CCAR2, IFI16, PARP9, MKI67, NUCLEOLIN, LMNA, ST3GAL6, FHIP2A, PRPF8, HNRNPR,
CLTC, LARS1, EFTUD2, MATR3, TRPS1, RPL18, HOOK2, FRMPD1, HNRNPU, RFC2, GTF2H3, HNRNPA2B1, SLC35F3, SMARCC2, KMT2A, ELL2, HNRNPA1, HSPB1, EIF2S1, WDR3, DDB1, HCFC1, MB, RFC1, NEK1,
MARS1, DYNC1I2, POLR1B, WDR36, GATAD2B, MDC1, MYH9, CARMIL3, HNRNPM, DDX3Y, MTBP, RBM14, RPL29, KARS1, SNRNP200, SF3B2, RPL35, H2AC8, TBL3, RPL14, TUBB, RPL30, MUC16, TUBB4B, POLR1A,
KIF23, HSPA6, TRIM21, GOLGA3, LDB2, CABIN1, IQGAP1, DYNC1H1, ACTB, SP1, ELOA, CDKL3, SPTAN1, ACTC1, GATAD2A, CCDC157, KCNN2, RAD50, DDX47, TOP1, ETV6, GCC1, SART1, RPL15, LIG3,
DSP, DSG1, PCMT1, RPS4Y1, HMGXB3, U2AF2, H1-3, PRDX1, HSPA8, CLTCL1, SF3B3, RPLP1, RPL11, TCOF1, RIF1, CSTA, HEATR1, TOP2A, CXXC1, RPS4X, UBTF, DHX9, NPM1, RPL8, TMEM191B,
PARP1, ILF3, H1-1, RPL7, POLR1G, RFC3, H2BC10, HECTD3, RBM39, RPL21, RPS3, IGFBP3, RPL18P4, SRFBP1, RPL12, RPL27, SETD1A, DDX23, RPS27A, EEF1A1, RPL19, EEF1G, HSPA1L, TUBB2A, IARS1,
FKBP14, FHL3, MEF2D, VARS1, PRDX2, AHNAK, USP34
